Set: Smooth muscle cells in Intestine
Species: Homo sapiens
Database: Enrichr library Descartes Cell Types and Tissue 2021
Set type: marker genes of a cell type
Resource: https://descartes.brotmanbaty.org/bbi/human-gene-expression-during-development/

Genes (57):
- DES (desmin)
- MYH11 (myosin heavy chain 11)
- ACTA2 (actin alpha 2, smooth muscle)
- ACTA2-AS1 (ACTA2 antisense RNA 1)
- KCNJ8 (potassium inwardly rectifying channel subfamily J member 8)
- MYL9 (myosin light chain 9)
- GPR37 (G protein-coupled receptor 37)
- JPH2 (junctophilin 2)
- FLNA (filamin A)
- ACTG2 (actin gamma 2, smooth muscle)
- PDLIM7 (PDZ and LIM domain 7)
- TOLLIP-DT (TOLLIP divergent transcript)
- AOC3 (amine oxidase copper containing 3)
- PALM2AKAP2 (PALM2 and AKAP2 fusion)
- OVCH2 (ovochymase 2)
- ANO1 (anoctamin 1)
- CAPN3 (calpain 3)
- FRMD6-AS2 (FRMD6 antisense RNA 2)
- LMOD1 (leiomodin 1)
- KCNMB1 (potassium calcium-activated channel subfamily M regulatory beta subunit 1)
- MYOCD (myocardin)
- SERTAD4 (SERTA domain containing 4)
- RNU7-47P (RNA, U7 small nuclear 47 pseudogene)
- NIPAL4 (NIPA like domain containing 4)
- KCNMA1 (potassium calcium-activated channel subfamily M alpha 1)
- KCNA1 (potassium voltage-gated channel subfamily A member 1)
- CHRDL2 (chordin like 2)
- SMPX (small muscle protein X-linked)
- POPDC3 (popeye domain cAMP effector 3)
- FST (follistatin)
- KCND3 (potassium voltage-gated channel subfamily D member 3)
- SLITRK3 (SLIT and NTRK like family member 3)
- SMYD1 (SET and MYND domain containing 1)
- TNMD (tenomodulin)
- ADRB3 (adrenoceptor beta 3)
- TAGLN (transgelin)
- FGF7 (fibroblast growth factor 7)
- GREM2 (gremlin 2, DAN family BMP antagonist)
- CARMN (cardiac mesoderm enhancer-associated non-coding RNA)
- PSD (pleckstrin and Sec7 domain containing)
- DOCK9-DT (DOCK9 divergent transcript)
- LDB3 (LIM domain binding 3)
- NOG (noggin)
- CHRM2 (cholinergic receptor muscarinic 2)
- DSTN (destrin, actin depolymerizing factor)
- CNN1 (calponin 1)
- IL17B (interleukin 17B)
- LINC00578 (long independently transcribed non-coding RNA 578)
- FBXL22 (F-box and leucine rich repeat protein 22)
- OLFML2B (olfactomedin like 2B)
- WIF1 (Wnt inhibitory factor 1)
- TACR2 (tachykinin receptor 2)
- RBM46 (RNA binding motif protein 46)
- RGS5 (regulator of G protein signaling 5)
- MYLK (myosin light chain kinase)
- LARP4P (LARP4 pseudogene)
- NTM (neurotrimin)
